Organism: Rattus norvegicus
Source: Rat Genome Database disease ontology annotations
Evidence codes: ISO sequence orthology

Genes annotated directly (42):
- Ptgs2 (prostaglandin-endoperoxide synthase 2): ISO from CTD PMID:14566678
- Ehd1 (EH-domain containing 1): ISO from CTD PMID:35616188
- Sox2 (SRY-box transcription factor 2): ISO from CTD PMID:27415467
- H2ax (H2A.X variant histone): ISO from CTD PMID:18925433
- Ybx1 (Y box binding protein 1): ISO from CTD PMID:15703814
- Egfr (epidermal growth factor receptor): ISO from CTD PMID:21786012
- Ido1 (indoleamine 2,3-dioxygenase 1): ISO from CTD PMID:18925433
- Paqr4 (progestin and adipoQ receptor family member 4): ISO from CTD PMID:27415467
- Ar (androgen receptor): ISO from CTD PMID:11742035
- Alk (ALK receptor tyrosine kinase): ISO from CTD PMID:22277784
- Vegfa (vascular endothelial growth factor A): ISO from CTD PMID:20158913
- Creb3l4 (cAMP responsive element binding protein 3-like 4): ISO from CTD PMID:27415467
- Kit (KIT proto-oncogene receptor tyrosine kinase): ISO from CTD PMID:22277784
- Ltbp4 (latent transforming growth factor beta binding protein 4): ISO from CTD PMID:27270107
- Tpd52 (tumor protein D52): ISO from CTD PMID:27415467
- Idh2 (isocitrate dehydrogenase (NADP(+)) 2): ISO from CTD PMID:26285909
- Plau (plasminogen activator, urokinase): ISO from CTD PMID:16430655
- Wnt10b (Wnt family member 10B): ISO from CTD PMID:27415467
- Cldn4 (claudin 4): ISO from CTD PMID:19142967
- Idh1 (isocitrate dehydrogenase (NADP(+)) 1): ISO from CTD PMID:26285909
- Dnmt3a (DNA methyltransferase 3 alpha): ISO from CTD PMID:26285909
- Itsn2 (intersectin 2): ISO from CTD PMID:18925433
- Tlk1 (tousled-like kinase 1): ISO from CTD PMID:17481512
- Nbn (nibrin): ISO from CTD PMID:25415046
- Gnai2 (G protein subunit alpha i2): ISO from CTD PMID:18925433
- Cxcl9 (C-X-C motif chemokine ligand 9): ISO from CTD PMID:18925433
- Klk1c10 (kallikrein 1-related peptidase C10): ISO from CTD PMID:16984552
- Isl1 (ISL LIM homeobox 1): ISO from CTD PMID:26332997
- Ywhaz (tyrosine 3-monooxygenase/tryptophan 5-monooxygenase activation protein, zeta): ISO from CTD PMID:16849584
- Vcl (vinculin): ISO from CTD PMID:34801851
- Mir146b (microRNA 146b): ISO from CTD PMID:21789255
- Tff3 (trefoil factor 3): ISO from CTD PMID:34801851
- Chst14 (carbohydrate sulfotransferase 14): ISO from CTD PMID:27415467
- Ahr (aryl hydrocarbon receptor): ISO from CTD PMID:34801851
- Asxl1 (ASXL transcriptional regulator 1): ISO from CTD PMID:26285909
- Tyms (thymidylate synthetase): ISO from CTD PMID:18192902
- Erbb2 (erb-b2 receptor tyrosine kinase 2): ISO from CTD PMID:16984552
- Hoxa9 (homeobox A9): ISO from CTD PMID:26332997
- Pitx3 (paired-like homeodomain 3): ISO from CTD PMID:27415467
- Limd2 (LIM domain containing 2): ISO from CTD PMID:18925433
- Esr1 (estrogen receptor 1): ISO from CTD PMID:20556506
- Tet2 (tet methylcytosine dioxygenase 2): ISO from CTD PMID:26285909

Disease: Neoplasm Recurrence, Local
The local recurrence of a neoplasm following treatment. It arises from microscopic cells of the original neoplasm that have escaped therapeutic intervention and later become clinically visible at the original site.
Identifier: DOID:9004969
Synonyms: Local Neoplasm Recurrences; Locoregional Neoplasm Recurrence; Locoregional Neoplasm Recurrences
Parent terms: is a Neoplastic Processes
